GO term: GDP metabolic process
Species: Homo sapiens
Database: Gene Ontology annotations
Description: The chemical reactions and pathways involving GDP, guanosine 5'-diphosphate.
Identifier: GO:0046710
Synonyms: GDP metabolism
Parent terms: is a purine ribonucleotide metabolic process; is a purine ribonucleoside diphosphate metabolic process
Child terms with annotated genes: GDP biosynthetic process (1); GDP catabolic process (2)
Aspect: biological process
Evidence codes: IEA electronic annotation

Genes annotated directly: involved in, IEA (7):
- MAGI3 (membrane associated guanylate kinase, WW and PDZ domain containing 3)
- CASK (calcium/calmodulin dependent serine protein kinase)
- TJP2 (tight junction protein 2)
- CARD11 (caspase recruitment domain family member 11)
- DLG2 (discs large MAGUK scaffold protein 2)
- DLG1 (discs large MAGUK scaffold protein 1)
- MPP1 (MAGUK p55 scaffold protein 1)

Further genes annotated to more specific terms (3):
GUK1, ENTPD4, NUDT18
